Organism: Homo sapiens
Source: Rat Genome Database disease ontology annotations
Evidence codes: IAGP association of genotype and phenotype

Genes annotated directly (6):
- FBN1 (fibrillin 1): IAGP from ClinVar PMID:11524736; IAGP from ClinVar PMID:11933199; IAGP from ClinVar PMID:24033266; 1 more
- MYLK (myosin light chain kinase): IAGP from ClinVar PMID:25637381
- TGFBR2 (transforming growth factor beta receptor 2): IAGP from ClinVar PMID:21270064
- SMAD3 (SMAD family member 3): IAGP from ClinVar PMID:25741868
- MYH11 (myosin heavy chain 11): IAGP from ClinVar PMID:25637381; IAGP from ClinVar PMID:25741868
- ACTA2 (actin alpha 2, smooth muscle): IAGP from ClinVar PMID:25741868

Disease: Familial Thoracic Aortic Aneurysm 1
Identifier: DOID:9008615
Synonyms: AAT1; Annuloaortic Ectasia; CONGENITAL ANEURYSM OF ASCENDING AORTA; FAA1; Familial Aortic Aneurysm; Familial Aortic Dissection
Parent terms: is a thoracic aortic aneurysm
